Organism: Mus musculus
Source: Gene Ontology annotations
Aspect: biological process
Evidence codes: IEA electronic annotation

Genes annotated directly (1):
- Hcrtr2 (hypocretin (orexin) receptor 2): involved in, IEA

Further genes annotated to more specific terms (3):
- Pln (phospholamban)
- Gabrb3 (GABRB3, gamma-aminobutyric acid type A receptor subunit beta 3)
- Btbd9 (BTB domain containing 9)

GO term: circadian sleep/wake cycle process
A behavioral process involved in the cycle from wakefulness through an orderly succession of sleep states and stages that occurs on an approximately 24 hour rhythm.
Identifier: GO:0022410
Parent terms: is a circadian behavior; part of circadian sleep/wake cycle
Child terms with annotated genes: circadian sleep/wake cycle, REM sleep (1); circadian sleep/wake cycle, non-REM sleep (1); circadian sleep/wake cycle, sleep (3)
